Organism: Mus musculus
Source: miEAA, MNDR precursor

microRNAs (1):
mmu-mir-223

microRNA set: Intracranial hemorrhage hypertensive
